Group I intron splicing
Arabidopsis thaliana, Gene Ontology annotations

The splicing of Group I introns. This occurs by a ribozymic mechanism where the intron sequence forms a distinct 3D structure, characteristic of Group I introns and involved in determining the locations of the splice sites (there do not appear to be consensus splice site sequences) as well as having a role in catalyzing the splicing reactions, though protein factors are also required in vivo. Splicing occurs by a series of two transesterification reactions, generally with exogenous guanosine as the initiating nucleophile. The intron is excised as a linear piece (though it may subsequently circularize).

Identifier: GO:0000372
Parent terms: is a RNA splicing, via transesterification reactions with guanosine as nucleophile
Aspect: biological process
Evidence codes: IMP mutant phenotype

Genes annotated directly (1):
- CFM2 (CRM family member 2): acts upstream of or within, IMP PMID:18065687
